# cell proliferation in hindbrain

Organism: Rattus norvegicus
Source: Gene Ontology annotations
Aspect: biological process
Evidence codes: IMP mutant phenotype

The multiplication or reproduction of cells, resulting in the expansion of a cell population in the hindbrain.

Genes annotated directly (1):
- C5ar1 (complement C5a receptor 1): involved in, IMP PMID:18635264

Further genes annotated to more specific terms (7):
- Shh (sonic hedgehog signaling molecule)
- Zfp423 (zinc finger protein 423)
- Rere (arginine-glutamic acid dipeptide repeats)
- Psmg1 (proteasome assembly chaperone 1)
- Gbx2 (gastrulation brain homeobox 2)
- Atf5 (activating transcription factor 5)
- Rora (RAR-related orphan receptor A)

Identifier: GO:0021534
Parent terms: is a neural precursor cell proliferation; part of hindbrain development
Child terms with annotated genes: cell proliferation in external granule layer (7)
